Phenotype: abnormal vascular smooth muscle development
Species: Mus musculus
Database: Mouse Genome Informatics, Mammalian Phenotype annotations of single-gene genotypes
Description: anomaly in the process of forming the nonstriated, involuntary muscle tissue of the blood vessels
Identifier: MP:0011401
Parent terms: is a abnormal vascular development; is a abnormal muscle development; is a abnormal vascular smooth muscle morphology

Genes whose perturbation gives this phenotype (1):
- Tmsb4x (thymosin, beta 4, X chromosome): Tmsb4x<tm1Prri>/Tmsb4x<tm1Prri> PMID:22723298
